Organism: Homo sapiens
Source: Probes & Drugs

Targets (4):
- RAB9A (RAB9A, member RAS oncogene family): biochemical pActivity 5.55
- TAAR1 (trace amine associated receptor 1): cellular pActivity 5.58
- ALDH1A1 (aldehyde dehydrogenase 1 family member A1): biochemical pActivity 5.45
- TGR: biochemical pActivity 4.35

Compound: PD229865
